positive regulation of cellular senescence (GO:2000774)
Rattus norvegicus, miEAA, GO Annotations indirect mature

microRNAs (11):
rno-miR-138-5p, rno-miR-181a-5p, rno-miR-200a-3p, rno-miR-34a-5p, rno-miR-30c-5p, rno-miR-93-5p, rno-miR-30b-5p, rno-miR-140-5p, rno-miR-9a-5p, rno-let-7a-5p, rno-miR-30a-5p
